Curated Gene Ontology annotations of one organism
Evidence codes: ISS sequence or structural similarity

thymidine kinase activity (molecular function, GO:0004797)
- OPG101 (Thymidine kinase): enables, ISS

virion membrane (cellular component, GO:0055036)
- OPG155 (Envelope protein OPG155): located in, ISS
- OPG105 (Cell surface-binding protein OPG105): located in, ISS

Organism: Monkeypox virus Zaire-96-I-16
